Depressed nasal bridge (HP:0005280)
Homo sapiens, Enrichr library Human Phenotype Ontology

Set type: genes associated with a phenotype
Resource: http://www.human-phenotype-ontology.org/

Genes (228):
SMOC1, RAB3GAP1, DNMT3B, KCNE5, CHD7, ETFDH, WNT5A, SH3PXD2B, ABCC9, GNPTAB, HDAC8, XYLT1, INPPL1, AKT1, EZH2, PTEN, WDR35, MEGF8, CRLF1, TRIP11, EDA, BRAF, B3GLCT, AGL, DDR2,
FOXC1, FOXL2, GJA1, GLI2, PEX5, NFIX, ADAMTS10, GNPAT, NSUN2, PEX7, CANT1, ARID1A, PIGL, FBN1, PAX3, ANK1, AKT3, SMC1A, MEF2C, POU1F1, MAP2K2, SP7, HDAC4, PIGT, TP63,
PEX14, TWIST2, DYNC2H1, GLUL, CAMKMT, PEX11B, B3GAT3, DOK7, FLNA, PEX26, ROR2, FRAS1, SOX11, PRDM16, SEPTIN9, SMC3, TBX2, ETFB, TGIF1, RAB3GAP2, COL18A1, FLNB, DHCR7, RAF1, SMARCA4,
LRP5, FH, PEX16, RAB23, ALX4, GABRD, FAM20C, RAD21, ZBTB18, DYNC2I2, ARID1B, CD96, KCNAB2, NBN, SMARCAL1, PEX13, TSHB, CEP57, PMM2, TRPV4, CDKN1C, SETBP1, PEX12, ARSL, POR,
FGFR2, PEX6, COL11A2, WASHC5, GPC3, PAX1, CCBE1, GRIP1, PEX1, ACSL4, UBE3B, DLL3, MESP2, SETD5, PDE4D, GNAS, EYA1, PLOD1, AHDC1, ANKH, CCDC22, COL11A1, ETFA, SLC26A2, HES7,
ZIC2, PREPL, NPR2, BMPER, GBA1, FAM111A, SNAP29, CBL, MECP2, PEPD, DYNC2I1, SMARCB1, PIGA, MGP, ZBTB24, GNS, TBCE, DHCR24, PITX2, IFT80, FOXG1, RUNX2, MAP2K1, SOST, KCTD1,
AGA, JAG1, NIPBL, FAT4, DIS3L2, PEX3, GLI3, INSR, ARSB, VPS33B, PPM1B, METTL23, CUL7, SMARCE1, LBR, FTSJ1, EIF2AK3, RMRP, RAI1, KRAS, BUB1B, HSD17B4, SOS1, SCARF2, PEX19,
TRIM37, COL2A1, KIF11, ALG3, LFNG, VIPAS39, TBX4, PIK3CA, SRD5A3, SHOX, SLC3A1, ACOX1, RAPSN, EFEMP2, UBE2A, SUMF1, PEX10, LINS1, NAGA, ANTXR1, TFAP2B, ADAMTS2, EDAR, HRAS, UQCC2,
HYAL1, KIF22, SEMA3E, TMEM216, FGFR3, TFAP2A, FLII, FGFR1, FREM2, PTH1R, PIK3R2, LRP2, HBB, ATRX, SKI, DOCK6, GPC6, PEX2, LIG4, CCND2, DPM1, IDUA, SOX9, MED12, PIGN,
RPS6KA3, PRKAR1A, AMMECR1
